# positive regulation of aldosterone biosynthetic process

Organism: Rattus norvegicus
Source: Gene Ontology annotations
Aspect: biological process
Evidence codes: IDA direct assay; IEA electronic annotation; ISO sequence orthology

Any process that activates or increases the frequency, rate or extent of the chemical reactions and pathways resulting in the formation of aldosterone.

Genes annotated directly (3):
- Bmp6 (bone morphogenetic protein 6): involved in, IEA; ISO
- Dab2 (DAB adaptor protein 2): involved in, IDA PMID:17303656
- Wnt4 (Wnt family member 4): involved in, ISO

Identifier: GO:0032349
Synonyms: up regulation of aldosterone biosynthetic process; up-regulation of aldosterone biosynthetic process; upregulation of aldosterone biosynthetic process
Parent terms: is a regulation of aldosterone biosynthetic process; is a positive regulation of steroid hormone biosynthetic process; is a positive regulation of alcohol biosynthetic process
Regulates: positively regulates aldosterone biosynthetic process
